Gene list: voltage-gated calcium channel activity (GO:0005245)
Species: Caenorhabditis elegans
Database: WormEnrichr library GO Molecular Function AutoRIF
Set type: genes linked to the term through PubMed papers that mention both

Genes (29):
- unc-36 (Voltage-dependent calcium channel unc-36)
- dop-3 (Dopamine receptor 3)
- vab-9 (Transmembrane protein 47)
- mec-4 (Degenerin mec-4)
- unc-2 (Voltage-dependent calcium channel type A subunit alpha-1)
- cav-1 (Caveolin;Caveolin-1)
- unc-43 (Calcium/calmodulin-dependent protein kinase II association-domain domain-containing protein;Calcium/calmodulin-dependent protein kinase type II)
- unc-8 (Degenerin unc-8)
- unc-77 (Sodium leak channel NALCN)
- mom-4 (Mitogen-activated protein kinase kinase kinase mom-4)
- unc-55 (Nuclear hormone receptor unc-55)
- cav-2 (Caveolin-2)
- slo-2 (RCK N-terminal domain-containing protein)
- kin-1 (cAMP-dependent protein kinase catalytic subunit)
- F46C5.9 (WD_REPEATS_REGION domain-containing protein)
- grk-2 (G protein-coupled receptor kinase 2)
- exp-2 (BTB domain-containing protein)
- gar-3 (Muscarinic acetylcholine receptor gar-3)
- drp-1 (Dynamin-1-like protein drp-1)
- calf-1 (CAlcium channel Localization Factor)
- clp-9 (Calpain catalytic domain-containing protein;RanBP2-type domain-containing protein)
- gpb-2 (Guanine nucleotide-binding protein subunit beta-2)
- tax-6 (Serine/threonine-protein phosphatase 2B catalytic subunit)
- alfa-1 (ALS/FTD Associated gene homolog)
- nsy-4 (Clc-like protein)
- nca-2 (Ion transport domain-containing protein)
- lit-1 (Serine/threonine kinase NLK)
- egl-19 (Voltage-dependent L-type calcium channel subunit alpha)
- mps-4 (MinK-related peptide, potassium channel accessory subunit protein 4)
